Gene list: Cataract microcornea syndrome
Species: Homo sapiens
Database: Enrichr library Rare Diseases AutoRIF ARCHS4 Predictions
Set type: genes associated with a disease
Resource: https://amp.pharm.mssm.edu/geneshot/

Genes (200):
APOC1, TMEM63B, MGARP, PROC, AP1B1, SERPIND1, POR, GAA, AGXT, NDST4, ZNF740, C1QA, AC092835.2, CLPTM1, MMP21, AHSG, FGF10, TBX2, SDS, RAB17, OGDHL, F2, SLC25A10, HPN, CH507-152C13.3,
TM4SF5, MYO7A, LONP1, AC225828.1, TMEM259, SERPINC1, ORM2, TPCN1, KEAP1, RP4-608O15.3, G6PC1, APOM, SREBF2, CREG1, CYP8B1, CFHR3, SERPING1, PNKD, CFHR5, CPSF7, TF, HYAL1, HSD17B6, SAE1, COL4A4,
REV1, AGT, APOC4-APOC2, COL8A2, SDF4, MYOC, AJAP1, APP, ENPP7, GPC3, LGMN, BCAP31P1, NUCB1, APOB, SELENOP, NUMA1, SFTPD, AGAP3, UGT2B10, RPTOR, SEMA4G, ITGB7, AGER, FETUB, LRP5,
GTF2IP23, RP11-91P24.3, TMEM176A, ASGR1, PBXIP1, OTC, SLC2A2, PSEN2, IGSF11, EGLN3, SLC38A3, GPRC5D, REPIN1, ETNPPL, NDNF, HPD, LRRC3, IGLV2-14, NR1I2, GLUD1, SFTPA2, ITIH3, PRODH2, NOMO2, OR2A1,
SERPINF2, PCYT2, OR52H1, EPAS1, SLCO2B1, FTCD, IGFBP1, FCN3, TGFBR3, CHMP4B, RAB40AL, HGD, PAH, AP2A2, TXNDC11, LCNL1, PDXK, AMBP, CYP7A1, SLC10A1, SLC34A2, TRIM47, TMT1A, ABHD12, ZNF300P1,
AQP1, HGFAC, STK35, ROS1, SFTPC, SERPINA11, TAOK2, VSIG4, APOH, INHBC, PRRC2B, C4BPA, SLC22A31, NTN1, SFTPB, C3, AC208162.1, RASGEF1C, HPR, PTGDS, TMEM114, APOA5, STAB1, COL4A3, ARHGEF10L,
SEMA4A, GJB1, CYP2D6, F11, GRAMD4, AC254847.1, CLUH, CLPTM1L, CLDN18, SCNN1B, ATN1, DOT1L, IGLL5, C2, C4A, UGT1A4, DQX1, C4B_2, CERS2, RHOBTB2, TXNDC5, A2M, TFR2, ATRN, RGS5,
KHK, C1QC, ITIH1, LAMP5, LMX1B, SLC22A23, SLC12A7, RNASE1, ITIH2, SLC23A2, SERPINA7, ASGR2, CLEC18C, HMGN1P24, SFTPA1, FCGRT, MST1, MPST, DBP, ASL, ALDH4A1, EPOP, CA12, NR1D1, PCK2
